# cytidylyltransferase activity

Organism: Mus musculus
Source: miEAA, miRPathDB GO Molecular function mature

microRNAs (12):
- mmu-miR-1981-5p
- mmu-miR-687
- mmu-miR-295-3p
- mmu-miR-302b-3p
- mmu-miR-105
- mmu-miR-291a-3p
- mmu-miR-3470b
- mmu-miR-302d-3p
- mmu-miR-1971
- mmu-miR-3113-5p
- mmu-miR-302a-3p
- mmu-miR-294-3p
